Organism: Rattus norvegicus
Source: Gene Ontology annotations
Aspect: biological process
Evidence codes: IMP mutant phenotype; ISO sequence orthology

Genes annotated directly (4):
- Vdr (vitamin D receptor): involved in, IMP PMID:32231239
- Cyp27b1 (cytochrome P450, family 27, subfamily b, polypeptide 1): involved in, IMP PMID:32231239
- Chad (chondroadherin): acts upstream of or within, ISO
- Grem1 (gremlin 1, DAN family BMP antagonist): involved in, ISO

GO term: negative regulation of bone trabecula formation
Any process that stops, prevents or reduces the frequency, rate or extent of bone trabecula formation.
Identifier: GO:1900155
Synonyms: down regulation of bone trabecula formation; down regulation of bone trabeculation; down regulation of skeletal trabecula formation; down regulation of skeletal trabeculation; down-regulation of bone trabecula formation; down-regulation of bone trabeculation
Parent terms: is a negative regulation of developmental process; is a regulation of bone trabecula formation
Regulates: negatively regulates bone trabecula formation
